GO term: carbon-carbon lyase activity
Species: Sus scrofa
Database: Gene Ontology annotations
Description: Catalysis of the cleavage of C-C bonds by other means than by hydrolysis or oxidation, or conversely adding a group to a double bond.
Identifier: GO:0016830
Parent terms: is a lyase activity
Child terms with annotated genes: carboxy-lyase activity (32); aldehyde-lyase activity (10); oxo-acid-lyase activity (6); GTP 3',8'-cyclase activity (1)
Aspect: molecular function
Evidence codes: IEA electronic annotation

Genes annotated directly: enables, IEA (10):
SGPL1, GADL1, PDXDC1, CSAD, HACL1, DDC, GAD2, LOC110261667, GAD1, HDC

Further genes annotated to more specific terms (40):
- HMGCL (3-hydroxy-3-methylglutaryl-CoA lyase)
- ODC1 (ornithine decarboxylase 1)
- HMGCLL1 (3-hydroxy-3-methylglutaryl-CoA lyase like 1)
- DERA (deoxyribose-phosphate aldolase)
- THA1 (threonine aldolase 1)
- CLYBL (citramalyl-CoA lyase)
- UMPS (uridine monophosphate synthetase)
- NPL (N-acetylneuraminate pyruvate lyase)
- UROD (uroporphyrinogen decarboxylase)
- AZIN2 (antizyme inhibitor 2)
- ME1 (malic enzyme 1)
- UXS1 (UDP-glucuronate decarboxylase 1)
- PPCDC (phosphopantothenoylcysteine decarboxylase)
- COQ4 (coenzyme Q4)
- DDT (D-dopachrome tautomerase)
- ACMSD (aminocarboxymuconate semialdehyde decarboxylase)
- MLYCD (malonyl-CoA decarboxylase)
- A0A8W4FIZ9
- ALDOC (aldolase, fructose-bisphosphate C)
- SHMT2 (serine hydroxymethyltransferase 2)
- SHMT1 (serine hydroxymethyltransferase 1)
- PCK2 (phosphoenolpyruvate carboxykinase 2, mitochondrial)
- HOGA1 (4-hydroxy-2-oxoglutarate aldolase 1)
- ECHDC1 (ethylmalonyl-CoA decarboxylase 1)
- ACOD1 (aconitate decarboxylase 1)
- GGCX (gamma-glutamyl carboxylase)
- GOT1 (glutamic-oxaloacetic transaminase 1)
- AMD1 (adenosylmethionine decarboxylase 1)
- DCPH1 (damage control phosphatase 1)
- LOC100520618 (ornithine decarboxylase)
- URAD (ureidoimidazoline (2-oxo-4-hydroxy-4-carboxy-5-) decarboxylase)
- MOCS1 (molybdenum cofactor synthesis 1)
- MVD (mevalonate diphosphate decarboxylase)
- CALN1 (calneuron 1)
- PCK1 (phosphoenolpyruvate carboxykinase 1)
- PAICS (phosphoribosylaminoimidazole carboxylase and phosphoribosylaminoimidazolesuccinocarboxamide synthase)
- FAHD1 (FAH domain containing oxaloacetate decarboxylase 1)
- ALDOA (aldolase, fructose-bisphosphate A)
- PISD (phosphatidylserine decarboxylase)
- ALDOB (aldolase, fructose-bisphosphate B)
